Organism: Homo sapiens
Source: DisGeNET, all sources
Class: Finding

Score 0.1 to 0.3 (14):
- COL10A1 (collagen type X alpha 1 chain)
- FGFR3 (fibroblast growth factor receptor 3)
- GUSB (glucuronidase beta)
- IDUA (alpha-L-iduronidase)
- INPPL1 (inositol polyphosphate phosphatase like 1)
- LBR (lamin B receptor)
- LRP4 (LDL receptor related protein 4)
- LRP5 (LDL receptor related protein 5)
- RMRP (RNA component of mitochondrial RNA processing endoribonuclease)
- SHOX (SHOX homeobox)
- TBXAS1 (thromboxane A synthase 1)
- PTDSS1 (phosphatidylserine synthase 1)
- SLC35D1 (solute carrier family 35 member D1)
- SOST (sclerostin)

Disease: Diaphyseal thickening
UMLS: C1835473
